Organism: Homo sapiens
Source: Gene Ontology annotations
Aspect: biological process
Further genes annotated only to more specific terms: 496
Evidence codes: IBA biological aspect of ancestor; IC inferred by curator; IDA direct assay; IEA electronic annotation; IMP mutant phenotype; ISS sequence or structural similarity; NAS non-traceable author statement; TAS traceable author statement

Genes annotated directly (198):
- ADAM10: involved in, NAS PMID:12714508
- ADCYAP1: involved in, TAS PMID:2302217
- ADGRE5: involved in, TAS PMID:7636245
- ADGRG1: involved in, TAS PMID:10049584
- ADORA1: involved in, TAS PMID:7818494
- ADORA2A: involved in, TAS PMID:7818494
- ADRA1A: involved in, TAS PMID:8396931; IBA
- ADRA1B: involved in, TAS PMID:1328250; IBA
- ADRA1D: involved in, TAS PMID:1656955; IBA
- ADRA2B: involved in, TAS PMID:2164221
- ADRA2C: involved in, TAS PMID:9371698
- AFDN: involved in, TAS PMID:8242616
- AGT: involved in, TAS PMID:8513325
- AIMP1: involved in, IDA PMID:11741979
- AMH: involved in, TAS PMID:3754790
- ANGPTL2 (angiopoietin like 2): involved in, TAS PMID:10473614
- AR: involved in, TAS PMID:10835690
- AREG: involved in, TAS PMID:2466334
- ASIP: involved in, TAS PMID:7757071
- AVP: involved in, TAS PMID:1740104
- BMP2: involved in, TAS PMID:2315314
- BMP3: involved in, TAS PMID:3201241
- C1QA: involved in, TAS PMID:9461517
- CALCA: involved in, TAS PMID:2408883
- CARTPT (CART prepropeptide): involved in, TAS PMID:8647455
- CCL13: involved in, TAS PMID:9195948
- CCL15: involved in, TAS PMID:9548457
- CCL16 (C-C motif chemokine ligand 16): involved in, TAS PMID:9642106
- CCL17: involved in, TAS PMID:8702936
- CCL18: involved in, TAS PMID:9233607
- CCL20: involved in, TAS PMID:9038201
- CCL21: involved in, TAS PMID:9235955
- CCL22: involved in, TAS PMID:9151897
- CCL23: involved in, TAS PMID:9104803
- CCL24: involved in, TAS PMID:9104803
- CCL26: involved in, TAS PMID:10373330
- CCL27: involved in, TAS PMID:10588729
- CCL3 (C-C motif chemokine ligand 3): involved in, IDA PMID:10679098
- CCL4: involved in, TAS PMID:2521882
- CCL5 (C-C motif chemokine ligand 5): involved in, IDA PMID:8558019
- CCL7: involved in, TAS PMID:7916328
- CCL8: involved in, IDA PMID:10734056
- CCN4: involved in, TAS PMID:9843955
- CCN5: involved in, TAS PMID:9843955
- CCN6: involved in, TAS PMID:9843955
- CCR1: involved in, IDA PMID:10734056
- CCR5: involved in, IDA PMID:10679098
- CD33: involved in, TAS PMID:10611343
- CGB3: involved in, TAS PMID:6194155
- CGB7: involved in, TAS PMID:6194155
- CHST4: involved in, TAS PMID:10330415
- CRB1: involved in, TAS PMID:10508521
- CTF1: involved in, TAS PMID:7862649
- CX3CL1: involved in, TAS (occurs in neuron) PMID:24352739
- CX3CR1: involved in, TAS (occurs in microglial cell) PMID:24352739
- CXCL10: involved in, TAS PMID:3925348
- CXCL11: involved in, TAS PMID:10233762
- CXCL13: involved in, IDA PMID:11554781
- CXCL14: involved in, TAS PMID:10049774
- CXCL5: involved in, TAS PMID:7929219
- CXCL6: involved in, TAS PMID:9164944
- CXCL9: involved in, TAS PMID:8476424
- DHH: involved in, IEA
- ECE2: involved in, TAS PMID:11718899
- EDN1: involved in, IDA PMID:12379507
- EDN3 (endothelin 3): involved in, TAS PMID:8298278
- EFNA2: involved in, TAS PMID:9826538
- EFNA3 (ephrin A3): involved in, TAS PMID:8660976
- EFNA4: involved in, TAS PMID:8660976
- EFNB1: involved in, TAS PMID:8798744
- EFNB3: involved in, TAS PMID:9126477; IEA
- ENPEP: involved in, NAS PMID:8346219
- EREG: involved in, IDA PMID:14581411
- ESR2: involved in, TAS PMID:8769313
- FADS1: involved in, NAS PMID:10601301
- FASLG (Fas ligand): involved in, TAS PMID:7826947
- FAT1: involved in, TAS PMID:8586420
- FCRL2: involved in, NAS PMID:11162587
- FGF11: involved in, TAS PMID:8790420; IEA
- FGF12: involved in, TAS PMID:10049777; TAS PMID:8790420; IEA
- FGF13: involved in, TAS PMID:8790420; IEA
- FGF14: involved in, TAS PMID:8790420; IEA
- FGF16: involved in, TAS PMID:9473496
- FGF17: involved in, TAS PMID:9514906
- FGF18: involved in, TAS PMID:9742123
- FGF20: involved in, TAS PMID:10913340
- FGF21: involved in, TAS PMID:10858549
- FGF3 (fibroblast growth factor 3): involved in, TAS PMID:2470007
- FGF4: involved in, TAS PMID:2959959
- FGF5: involved in, TAS PMID:9786939
- FGF9: involved in, TAS PMID:8575785
- FGFBP1: involved in, TAS PMID:1885605; IBA
- FZD1: involved in, IDA PMID:10557084
- GAL3ST4: involved in, NAS PMID:11333265
- GDF15: involved in, TAS PMID:9326641
- GDF5: involved in, TAS PMID:8589725
- GHRH: involved in, TAS PMID:6192430
- GJA1: involved in, IDA PMID:1696265; IEA; IBA
- GJB1: involved in, TAS PMID:8266101; IBA
- GJB2: involved in, ISS; IBA; IEA
- GJB4: involved in, ISS; IBA; IEA
- GNRH1: involved in, TAS PMID:1310542
- GPNMB (glycoprotein nmb): involved in, IMP (has end location T cell; has start location CD14-positive monocyte; part of negative regulation of T cell proliferation; has end location T cell; has start location CD14-positive monocyte) PMID:19350579
- GPR50: involved in, TAS PMID:8647286
- GRAP: involved in, TAS PMID:8647802
- GRAP2: involved in, TAS PMID:9878555
- GUCA1B: involved in, TAS PMID:1409606
- HCN2: involved in, TAS PMID:9630217
- IAPP: involved in, TAS PMID:2608057
- IFNA2: involved in, TAS PMID:10477584
- IFNA7: involved in, TAS PMID:2995168
- IHH: involved in, IEA
- IL15: involved in, TAS PMID:7759105
- IL17A: involved in, TAS PMID:7499828
- IL17B: involved in, TAS PMID:10639155
- IL17C: involved in, TAS PMID:10639155
- IL18: involved in, TAS PMID:9792649
- IL1B: involved in, TAS PMID:2989698
- IL2: involved in, TAS PMID:8476561
- IL26: involved in, TAS PMID:10729163; NAS PMID:30809226
- IL3: involved in, TAS PMID:3497400
- IL36G: involved in, TAS PMID:10744718
- IL7: involved in, TAS PMID:2643102
- INHA: involved in, TAS PMID:12456957; TAS PMID:3267209
- INHBA: involved in, TAS PMID:12456957
- INS: involved in, IC PMID:7556975
- INSL3: involved in, TAS PMID:8253799
- INSL4: involved in, TAS PMID:8702754
- ITGB2: involved in, NAS PMID:12885943
- KLF10: involved in, TAS PMID:8532536
- LALBA: involved in, TAS PMID:7644538
- LHB: involved in, TAS PMID:10484773
- LILRB2: involved in, TAS PMID:9382880
- LNPEP: involved in, TAS PMID:8550619
- LTA: involved in, TAS PMID:6334807
- LTB: involved in, TAS PMID:7916655
- MAPT (microtubule associated protein tau): involved in, NAS PMID:28386764
- MERTK: involved in, TAS PMID:8086340
- MPZL1: involved in, TAS PMID:9792637
- MT-RNR2: involved in, IDA PMID:12860203
- NAMPT: involved in, TAS PMID:8289818
- NMB: involved in, TAS PMID:2458345
- NMUR2: involved in, TAS PMID:10894543
- NRP1: involved in, TAS PMID:9288753
- NTF3: involved in, TAS PMID:2236018
- NUDT3: involved in, TAS PMID:10419486
- PANX1: involved in, IBA; IEA
- PANX2: involved in, IBA; IEA
- PANX3: involved in, IBA; IEA
- PCDH1: involved in, TAS PMID:8508762
- PCDH8: involved in, TAS PMID:9787079
- PCSK1: involved in, TAS PMID:9207799
- PCSK5: involved in, TAS PMID:8901832
- PDGFA: involved in, TAS PMID:2842868
- PGF: involved in, TAS PMID:9467961
- PGR: involved in, TAS PMID:1557371
- PHEX: involved in, TAS PMID:7550339
- PKP2: involved in, IMP (part of bundle of His cell-Purkinje myocyte adhesion involved in cell communication) PMID:22889254
- PKP4: involved in, NAS PMID:8937994
- POMC: involved in, IMP PMID:9620771; IBA
- PTGIR: involved in, TAS PMID:7512962
- PTH: involved in, TAS PMID:7721880; IEA
- PTHLH: involved in, TAS PMID:2549037
- S100A9: involved in, TAS PMID:3313057
- SEMA3B: involved in, TAS PMID:8633026
- SEMA4F: involved in, TAS PMID:10051670
- SEMA5A: involved in, TAS PMID:9464278
- SH2D1A (SH2 domain containing 1A): involved in, IEA
- SH3KBP1: involved in, NAS PMID:10679202
- SHH: involved in, IEA; ISS
- SIGLEC6: involved in, TAS PMID:9465907
- SIRPG: involved in, TAS PMID:9062191
- SRD5A2: involved in, TAS PMID:1944596
- SST: involved in, TAS PMID:6145156
- SSTR3: involved in, TAS PMID:1337145
- STAB1: involved in, IDA PMID:12077138
- TAC1: involved in, TAS PMID:1708336
- TBX5: acts upstream of positive effect, ISS (occurs in His-Purkinje system) | involved in, IDA PMID:11161571
- TEK: involved in, TAS PMID:8980225
- TFAP2C: involved in, TAS PMID:9113991
- THY1: involved in, IEA; ISS (part of cerebral cortex neuron differentiation) PMID:22479590
- TMED1: involved in, TAS PMID:8621446
- TNFAIP6: involved in, TAS PMID:1730767
- TNFRSF11A: involved in, TAS PMID:9367155
- TNFSF10 (TNF superfamily member 10): involved in, TAS PMID:8777713
- TNFSF18: involved in, TAS PMID:10074428
- TNFSF8: involved in, TAS PMID:8391931
- TNFSF9: involved in, TAS PMID:8088337
- TRH: involved in, TAS PMID:2126343
- TRHDE (thyrotropin releasing hormone degrading enzyme): involved in, TAS PMID:10491199
- TSHB: involved in, TAS PMID:2792087
- TSHR: involved in, TAS PMID:7920658
- TSPAN32: involved in, TAS PMID:10950922
- VIPR2: involved in, TAS PMID:8757618
- WNT1: involved in, ISS; IEA
- WNT2: involved in, IDA PMID:10557084
- XCL1: involved in, IDA PMID:7602097
- ZYX: involved in, TAS PMID:8940160

Genes annotated directly: involved in, IBA (20):
GJD4 GJA8 GJB6 FGFBP3 GJC3 GJA3 FGFBP2 GJA4 GJA10 GJB5 GJD3 GJB7 GJD2 GJA5 GJC2 FJX1 GJB3 GJC1 GJA9 GJE1

Genes annotated directly: involved in, ISS (5):
- BCAS3 (BCAS3 microtubule associated cell migration factor)
- SFRP2 (secreted frizzled related protein 2)
- LHX1 (LIM homeobox 1)
- GATA4 (GATA binding protein 4)
- FGFR2 (fibroblast growth factor receptor 2)

Complexes and other annotated entities (1):
- Interleukin-26 complex: involved in, NAS PMID:30809226

GO term: cell-cell signaling
Any process that mediates the transfer of information from one cell to another. This process includes signal transduction in the receiving cell and, where applicable, release of a ligand and any processes that actively facilitate its transport and presentation to the receiving cell. Examples include signaling via soluble ligands, via cell adhesion molecules and via gap junctions.
Identifier: GO:0007267
Synonyms: cell-cell signalling
Parent terms: is a cell communication; is a signaling
Child terms with annotated genes: mesodermal-endodermal cell signaling (1); endodermal-mesodermal cell signaling (2); gamma-aminobutyric acid signaling pathway (25); visceral mesoderm-endoderm interaction involved in midgut development (1); cerebellar Purkinje cell-granule cell precursor cell signaling (1); signal release (135); autocrine signaling (10); paracrine signaling (7); endocrine signaling (1); cell-cell signaling involved in cell fate commitment (2); mesenchymal-epithelial cell signaling (1); epithelial-mesenchymal cell signaling (2); c-di-GMP signaling (2); Purkinje myocyte to ventricular cardiac muscle cell signaling (5); synaptic signaling (417); glial cell-neuron signaling (4); neuron-glial cell signaling (5)
